# regulation of neurotransmitter receptor transport, endosome to postsynaptic membrane

Organism: Mus musculus
Source: Gene Ontology annotations
Aspect: biological process
Evidence codes: IBA biological aspect of ancestor; IDA direct assay; IEP expression pattern; IMP mutant phenotype; ISO sequence orthology

Any process that modulates the frequency, rate or extent of the directed movement of neurotransmitter receptor from the postsynaptic endosome to the postsynaptic membrane in transport vesicles.

Genes annotated directly (2):
- Arhgap44 (Rho GTPase activating protein 44): involved in, IDA (occurs in glutamatergic synapse; occurs in hippocampal formation) PMID:23739967; IMP (occurs in glutamatergic synapse; occurs in hippocampal formation) PMID:23739967
- Gripap1 (GRIP1 associated protein 1): involved in, IDA (occurs in Schaffer collateral - CA1 synapse) PMID:28285821; IDA (occurs in glutamatergic synapse; occurs in hippocampal formation) PMID:28285821; IEP (occurs in Schaffer collateral - CA1 synapse) PMID:28285821; IEP (occurs in glutamatergic synapse; occurs in hippocampal formation) PMID:28285821; 4 more

Identifier: GO:0099152
Parent terms: is a regulation of biological quality; is a regulation of protein localization to synapse; is a regulation of receptor localization to synapse; is a regulation of endosome to plasma membrane protein transport
Regulates: regulates neurotransmitter receptor transport, endosome to postsynaptic membrane
